ZBTB16 (zinc finger and BTB domain containing 16)
Homo sapiens, ChEA3 tissue library, circulatory

Content: genes co-expressed with the factor in samples of this tissue

Co-expressed genes (300):
RP11-315D13.1, LOC100421166, NDRG2, ARHGAP10, RP3-340B19.5, MCF2L, AQP7, PDE7A, BTNL9, MAK, FOXO3, LIFR, PLIN5, HIPK3, SMG1, LRRN2, AKAP13, RP11-2H8.4, NKTR, ARHGAP26, MPPED2, CBLB, CFLAR, FKBP5, CERS6,
N4BP2L2, MPV17L, PFKFB2, ZFAND5, RETREG1, ZBTB44, UBAP1L, SPARCL1, FOXN3, CTD-2183H9.7, NPIPB5, KLHL24, RNPC3, TGFBR3, KMT2C, GPR17, PPARGC1B, SYNE2, CPAMD8, HSPE1P11, AC024560.3, CLMN, CD36, PDZD2, RP11-312P21.2,
ADGB, ARID1B, AKAP19, GLUL, PIK3R1, ITGA9, AAK1, GFRA1, CELF2, MARK3, GPX3, ACOT11, ZNF782, CCDC141, NIPBL, MKLN1, MUC20, SORCS1, KBTBD11, NR2C2, WNK1, ABCA6, ATP8A2P2, FNDC9, NPIPB4,
RBL2, AL590762.10, RPS20P22, RLIMP1, KANSL1, TC2N, EPHX2, TRPM7, RP11-93H12.3, SMG1P1, ADH1B, ARL17A, SHOC1, RP11-288K12.1, STARD9, SLC25A27, PHC3, SPATA6, ZNF91, ZNF445, GOLGA2P5, C8orf34, TUT4, SORBS1, RP11-203I2.2,
GLB1L3, SEMA6A, ZNF638, KIAA0825, LHFPL5, CTD-2554C21.2, ZC3H6, OXNAD1, ZBTB25, ATOSA, SELENOP, ASB4, BCL2, DGKH, TPO, CCDC30, SOX5, INO80D, AP000769.1, F8, EFCAB5, RP1-206D15.5, RP11-453N18.1, KCNJ13, GALNT17,
RP11-174O3.3, TTC34, ACSM2A, TIGD1, MED13L, CD163, RBM33, B4GALNT2, SERPINA10, SPATA6L, PPM1L, ATXN7, POU5F2, ZNF141, RP11-22B10.3, NPIPB9, C4BPB, MYO15B, NPAP1, PHIP, C9orf72, RORC, RP11-381O7.3, SLC2A4, IGF2,
LRRC37BP1, SSBP2, UBN2, LPL, BRWD1, LRCH3, ASH1L, LRRC37B, RP11-203L2.3, GALR1, MITF, OLA1P3, ZNF431, ZNF529, ZNF207, ZNF750, CYB5R5, NUDT16L2P, SHPRH, SPDYE5, LRRC37A2, STK33, TSHZ2, POLR2J2, HELB,
IL16, ADHFE1, AC008072.1, PDE6A, TMEM116, KANSL1L, KCNB1, FMO2, IGFL4, ZNF347, TRAPPC3L, ZBTB37, DDX17, CEP350, BAZ2B, AGO3, ATP1A2, AP000347.2, PER1, LRRTM2, SMCHD1, OBSCN, FNTA, CAPS2, ARL17B,
STOX2, PCDHA4, DDHD1, SLC19A2, LARGE1, QKI, NFX1, DMTF1, SMG1P3, PIP5K1B, CTSLP2, WASH5P, NHLRC2, KLF9, SPDYE16, PNPLA7, DELEC1, TMEM236, GULOP, CECR7, RDH16, PLCXD3, RAB3IP, PTGR2, MYH14,
EIF4E3, HMBOX1, MBD5, F2RL3, CCDC125, CTD-2193P3.1, ST8SIA5, FAM47E, RP11-157K17.5, ACSS3, RP11-147L13.7, RCOR3, RP11-9J18.1, CYB5R4, LRRC37A3, KMT2A, CYP46A1, SLC11A1, PNISR, EPPIN, SLC5A9, DRC8, CSF3R, CTD-2311M21.2, NXNL2,
ZNF233, SZT2, INTS6, ATP8A1, ZNF154, LONRF2, ATM, ASPA, TXNIP, UBR3, HNRNPA1P76, CEP95, RP11-428I12.1, RP11-33B1.1, MTARC1, KAT6A, KDM7A, KLRD1, LRRC2, CECR2, DDX50P1, CPM, ZNF506, FAM185BP, ELF2,
KCNT2, HIF3A, RASEF, POLR1HASP, IRS2, PPP1R9A, CFL1P1, OGA, BMS1P1, SERINC5, VPS13D, CTB-50L17.14, RPAP2, RP11-182I10.2, UNC80, PCCA, PIAS1, CD300LG, GRID1, DSCAML1, L3MBTL1, RP11-56H7.2, ASB14, DIP2C-AS1, KLF8
